GO term: structural constituent of eye lens
Species: Xenopus tropicalis
Database: Gene Ontology annotations
Description: The action of a molecule that contributes to the structural integrity of the lens of an eye.
Identifier: GO:0005212
Parent terms: is a structural molecule activity
Aspect: molecular function
Evidence codes: IBA biological aspect of ancestor; IEA electronic annotation

Genes annotated directly (1):
- bfsp1 (beaded filament structural protein 1): enables, IEA; IBA

Genes annotated directly: enables, IEA (6):
asl, cryab, hspb2, hspb6, lim2, LOC101731523

Genes annotated directly: enables, IBA (69):
- crygdl.31 (crystallin gamma D like gene 31)
- LOC101731166 (gamma-crystallin-4)
- crygdl.44 (crystallin gamma D like gene 44)
- crybb3 (crystallin beta B3)
- crygdl2.2 (crystallin gamma D like 2 gene 2)
- crygdl.27 (crystallin gamma D like gene 27)
- LOC100490813 (gamma-crystallin-4)
- LOC101731560 (gamma-crystallin-4)
- crygdl.11 (crystallin gamma D like gene 11)
- cryga.3 (crystallin gamma a gene 3)
- crygdl.32 (crystallin gamma D like gene 32)
- crygdl.40 (crystallin gamma D like gene 40)
- LOC116412113
- crybb2 (crystallin beta B2)
- crygdl.24 (crystallin gamma D like gene 24)
- cryga.6 (crystallin gamma a gene 6)
- crygdl.14 (crystallin gamma D like gene 14)
- crybg3 (crystallin beta-gamma domain containing 3)
- crygdl.33 (crystallin gamma D like gene 33)
- crygdl.25 (crystallin gamma D like gene 25)
- LOC101730653
- LOC116412112 (gamma-crystallin-1-like)
- crygdl.48 (crystallin gamma D like gene 48)
- cryga.7 (crystallin gamma a gene 7)
- crygdl.15 (crystallin gamma D like gene 15)
- crygdl.13 (crystallin gamma D like gene 13)
- LOC116406504 (gamma-crystallin-1-like)
- LOC116406455 (gamma-crystallin-1-like)
- crygdl.5 (crystallin gamma D like gene 5)
- crygn (crystallin gamma N)
- cryba1.2 (crystallin beta A1 gene 2)
- crygdl (crystallin gamma D like gene 1)
- cryga.5 (crystallin gamma a gene 5)
- LOC100490478 (gamma-crystallin-4)
- crygdl.43 (crystallin gamma D like gene 43)
- LOC116406474 (gamma-crystallin-1-like)
- cryga.2 (crystallin gamma a gene 2)
- crygdl.45 (crystallin gamma D like gene 45)
- LOC100490987 (gamma-crystallin-4)
- LOC108644466 (gamma-crystallin-4)
- crygdl.23 (crystallin gamma D like gene 23)
- crygdl.9 (crystallin gamma D like gene 9)
- LOC101731848 (gamma-crystallin-4)
- LOC100492272 (gamma-crystallin-4-like)
- crygdl.17 (crystallin gamma D like gene 17)
- LOC116412119 (gamma-crystallin-1-like)
- crygdl.35 (crystallin gamma D like gene 35)
- crygdl.22 (crystallin gamma D like gene 22)
- crygdl.29 (crystallin gamma D like gene 29)
- LOC100490647 (gamma-crystallin-4)
- crygdl.4 (crystallin gamma D like gene 4)
- crygdl.2 (crystallin gamma D like gene 2)
- cryba4 (crystallin beta A4)
- crygdl.7 (crystallin gamma D like gene 7)
- cryga (crystallin gamma a gene 1)
- crygbl.2 (crystallin gamma B like gene 2)
- LOC101731459 (gamma-crystallin-4)
- crygdl.16 (crystallin gamma D like gene 16)
- crygdl.37 (crystallin gamma D like gene 37)
- cryga.4 (crystallin gamma a gene 4)
- crygdl.28 (crystallin gamma D like gene 28)
- LOC116412008 (gamma-crystallin-1-like)
- LOC116412118 (gamma-crystallin-1-like)
- cryba1 (crystallin beta A1)
- crygdl.30 (crystallin gamma D like gene 30)
- cryba2 (crystallin beta A2)
- crybb1 (crystallin beta B1)
- crygdl.19 (crystallin gamma D like gene 19)
- crygdl.12 (crystallin gamma D like gene 12)
